Pathway: IL3
Species: Mus musculus
Database: NetPath, Enrichment Map gene sets
Note: members projected from human orthologs

Genes (41):
- Csf2rb2 (colony stimulating factor 2 receptor, beta 2, low-affinity (granulocyte-macrophage))
- Hras (Hras proto-oncogene, GTPase)
- Inpp5d (inositol polyphosphate-5-phosphatase D)
- Pik3r1 (phosphoinositide-3-kinase regulatory subunit 1)
- Bcl2l1 (BCL2-like 1)
- Ywhab (tyrosine 3-monooxygenase/tryptophan 5-monooxygenase activation protein, beta polypeptide)
- Ppp2ca (protein phosphatase 2 (formerly 2A), catalytic subunit, alpha isoform)
- Gsk3a (glycogen synthase kinase 3 alpha)
- Gab2 (growth factor receptor bound protein 2-associated protein 2)
- Gata2 (GATA binding protein 2)
- Ywhaz (tyrosine 3-monooxygenase/tryptophan 5-monooxygenase activation protein, zeta polypeptide)
- Fes (Fes proto-oncogene, tyrosine kinase)
- Socs2 (suppressor of cytokine signaling 2)
- Creb1 (cAMP responsive element binding protein 1)
- Slc2a1 (solute carrier family 2 (facilitated glucose transporter), member 1)
- Prkca (protein kinase C, alpha)
- Pik3r2 (phosphoinositide-3-kinase regulatory subunit 2)
- Map2k1 (mitogen-activated protein kinase kinase 1)
- Rack1 (receptor for activated C kinase 1)
- Socs3 (suppressor of cytokine signaling 3)
- Ptprc (protein tyrosine phosphatase receptor type C)
- Gab1 (growth factor receptor bound protein 2-associated protein 1)
- Kcnip3 (Kv channel interacting protein 3, calsenilin)
- Prkcb (protein kinase C, beta)
- Prkaca (protein kinase, cAMP dependent, catalytic, alpha)
- Ptpn6 (protein tyrosine phosphatase, non-receptor type 6)
- Bcl2l11 (BCL2 like 11)
- Foxo1 (forkhead box O1)
- Nfkb1 (nuclear factor of kappa light polypeptide gene enhancer in B cells 1, p105)
- Shc1 (src homology 2 domain-containing transforming protein C1)
- Crkl (Crk like proto-oncogene, adaptor protein)
- Rxra (retinoid X receptor alpha)
- Dok1 (docking protein 1)
- Lyn (Lyn proto-oncogene, Src family tyrosine kinase)
- Crk (Crk proto-oncogene, adaptor protein)
- Gsk3b (glycogen synthase kinase 3 beta)
- Rara (retinoic acid receptor, alpha)
- Mapk1 (mitogen-activated protein kinase 1)
- Bad (BCL2-associated agonist of cell death)
- Pik3cd (phosphatidylinositol-4,5-bisphosphate 3-kinase catalytic subunit delta)
- Ptk2 (PTK2 protein tyrosine kinase 2)
